Organism: Homo sapiens
Source: MSigDB 2026.2.Hs, GO biological process

Members (183):
GSTO2, CKM, PRODH, SULT1B1, ABHD16A, ABHD12B, MTHFD2L, SULT1A1, GSTA2, VNN2, SLC6A8, GATM, SLC1A1, SERINC5, CKB, CKMT1B, NIT1, AHCY, TG, PLSCR1, PANK4, ABHD12, CROT, GGTLC3, SLC46A1,
DUOXA1, GSTA4, GAMT, NFE2L2, DUOXA2, BHMT2, GSTO1, SLC19A1, PAX8, MRI1, FTCD, ABHD16B, GGT5, CHAC1, CRAT, CPT1A, MTRR, PCYOX1L, CPT1B, SULT1A3, SEPSECS, CTSK, SLC25A32, P4HB, FOLR2,
TPO, GGT6, SLC25A45, HPGDS, ATIC, GSTP1, PCYOX1, PLA1A, SEPHS2, TYMS, ETHE1, CTSB, FOXE1, GGTLC2, OSBPL5, GCLM, GATA3, APIP, GSTM5, GSTT4, AHCYL2, MTHFS, GSTZ1, DUOX1, SLC25A16,
SNCA, PTDSS1, CPT2, SLC26A7, DHFR2, ALDH1L1, SULT2A1, MTHFR, DIO3, GGT1, PANK2, PLA2G3, LPCAT3, MMACHC, ACADM, GSTM4, AASDHPPT, PRODH2, BHMT, GSTM2, GSTA3, GSTA5, DHFRP1, DMGDH, CHAC2,
HAGH, ALDH1L2, GGT2P, DIO1, PLA2G15, MTHFD1L, IYD, NAT8, BBOX1, GLO1, ALDH9A1, GNMT, CPQ, GSR, MTR, GSS, MTAP, GSTA1, OPLAH, SLC5A5, GSTM1, FOLR1, CPT1C, OSBPL10, DPEP1,
ENOPH1, SULT1A4, MGST2, GCLC, SLCO1C1, GSTT2B, GLRX2, TMLHE, OSBPL8, GGT7, CRYM, DIO2, FPGS, GSTM3, EGLN2, PLA2G2F, SLC16A2, PTDSS2, MBOAT2, CTNS, POR, GPX1, GGH, GGACT, ALDH4A1,
HOGA1, CKMT2, GCH1, SERINC1, SLC25A42, GGT3P, GSTT2, FMO1, SERINC2, SHMT1, GGTLC1, MTHFD2, MBOAT1, G6PD, CNDP2, SEPHS1, DHFR, GSTT1, HPN, SHMT2, ACADL, DUOX2, VNN1, SLC1A2, SOD1,
ADI1, GSTK1, LPCAT4, MTHFD1, GOT2, PLA2G10, AHCYL1, CKMT1A

Gene list: GOBP_MODIFIED_AMINO_ACID_METABOLIC_PROCESS
modified amino acid metabolic process
Exact source: GO:0006575
